# positive regulation of myeloid leukocyte differentiation

Organism: Homo sapiens
Source: miEAA, miRPathDB GO Biological process mature

microRNAs (11):
hsa-miR-139-5p, hsa-miR-146a-5p, hsa-miR-203a-3p, hsa-miR-221-3p, hsa-miR-223-3p, hsa-miR-23b-3p, hsa-miR-29b-3p, hsa-miR-29c-3p, hsa-miR-378a-3p, hsa-miR-422a, hsa-miR-675-5p
